# regulation of exocytosis

Organism: Mus musculus
Source: miEAA, miRPathDB GO Biological process mature

microRNAs (1):
mmu-miR-3964
